# thymocyte migration

Organism: Homo sapiens
Source: miEAA, miRPathDB GO Biological process mature

microRNAs (2):
hsa-miR-143-3p, hsa-miR-4539
